Organism: Homo sapiens
Source: Enrichr library ARCHS4 TFs Coexp
Set type: genes whose expression correlates most with the named gene across public RNA-seq samples
Resource: http://amp.pharm.mssm.edu/archs4

Genes (299):
SLC11A1, RP11-206L10.2, GRK2, NDUFA3, FRAT1, STX10, HK3, GRIN3B, RARA, TNFRSF10C, DUS1L, ALOX5, RNF44, ANKRD19P, TAF10, SIRT7, ZDHHC18, CYBA, BOLA2, TRABD, FMNL1, CARHSP1, ABCA7, ARHGAP30, KIF22,
TACC3, SPI1, CNPY3, RNF166, RPL28, IL17RA, RGS14, VASP, AURKB, SERF2, MRPL52, OR52K3P, ZNF276, PADI4, COX5B, RPS28, RNPEPL1, UBE2S, C21orf58, LRRC25, LST1, VSIR, FZR1, RELT, NACA4P,
P2RY11, ARAP1, POLR2L, POLR2F, SIRPB1, MMACHC, RP11-315D16.2, MSRB1, GLT1D1, CATSPERH, CCDC88B, ATG16L2, PTCD1, SHKBP1, SH2D7, FGD3, LILRA5, ZNF646, MYO1F, HLA-C, RPL38, MRPS21, CSNK1G2, RP11-34P13.16, CFAP251,
CDCA4, TCIRG1, FUZ, CXCR1, C19orf38, UQCRQ, GTSE1, SIGLEC14, TMEM258, MALSU1, TROAP, ABTB1, DHRS13, LLNLF-173C4.2, PRKD2, DHX34, CKAP2L, HCG27, S100A8, S100A12, MBOAT7, RPL36, FCGR3B, NME1, ITGAX,
H3-3A, SNRPF, PHOSPHO1, TMA7, UBA52, ADGRE3, ARHGAP4, FBF1, CDCA3, AC018755.18, DOK3, CSK, SLC12A9, RAD9A, CNNM2, ARHGAP45, TRAPPC14, TRMT112, IFITM2, RGS19, TEDC1, TLR8, SIGLEC5, RPLP1, AP5B1,
APOBEC3A, OSCAR, LILRA6, BCL6, CFP, LSM3, TRMT2A, FPR1, CLEC4D, CIMIP2A, CKS2, NCF1B, HCK, PIK3CD, DPEP2, LRCH4, NLRC4, S100A9, DCAF15, ICAM3, NDUFS6, THEMIS2, HLA-B, SNX22, XPO6,
SMAP2, SLC45A4, CEACAM3, GPSM3, PCLAF, SIPA1, UQCC2, SLC4A1, YPEL3, SPC24, LILRA2, RNASEK-C17orf49, CKS1B, GNAI2, B3GNT4, RPL37, NCF4, GRK6, NCF1C, FUT7, R3HDM4, GMIP, H4C3, MRPL11, FRAT2,
RANBP1, CEACAM4, DYSF, UBE2C, ATP6V1C2, SIRPB2, RP11-574K11.31, OXER1, ADGRG3, PRKCD, RP11-486M3.3, CSF2RB, FAM157A, RP11-34P13.15, IMPDH1, PRMT2IP, MEFV, OAZ1, SNRPG, FPR2, FFAR2, AQP9, RPL17-C18orf32, CXCR2, PSTPIP1,
SAPCD2, TMEM223, RP4-669L17.8, CORO1A, PRICKLE4, PGLYRP1, LSP1, MND1, FGR, NCF2, C10orf105, ARHGAP9, UNC13D, CENATAC, CCNA2, GINS2, NADK, IL1R2, PRR11, PIMREG, RPL22L1, PRELID1, SECTM1, NFAM1, FLOT2,
ADAM8, ZNF467, RNASEH2C, MNDA, RP4-583P15.15, RPL23A, APRT, MMP25, CHCHD1, LSMEM2, JAML, LILRB3, CYTH4, ANAPC11, PLEKHO1, UBALD2, WAS, NDUFAF3, LIMD2, GADD45GIP1, RASGRP4, GCA, RPL12P38, MSI1, HMGB2,
S1PR4, SBNO2, ARRB2, DNASE1, EFHD2, TMEM86B, VNN2, SAP25, NCF1, RUMY1, ANKRD13D, RALY, P2RY13, SLC19A1, STXBP2, LTB4R, BRICD5, NBEAL2, CTU1, NTNG2, RPL32, RAB24, ATP5MF, FCN1, CDT1,
AC007192.4, CSF3R, NENF, MBD6, UBXN11, PROK2, HRH2, RPS19, TYK2, PDAP1, DDTL, ADGRE5, GATC, CYBC1, HLA-E, JMJD8, NDUFA2, RMND5B, PHYKPL, CCR3, RP11-291L22.9, RPUSD1, ARHGAP27, GCC1

Set: MXD3 human tf ARCHS4 coexpression
